Transcription factor: Esr1 (estrogen receptor 1 (alpha)) (part 2 of 6)
Species: Mus musculus
Database: UniBind robust binding sites
Method: ChIP-seq peaks with a well-placed motif match, within 1000 bases of a transcription start site; from most of the collection's experiments

Genes with a site, most supported first, continued:
Tgm2, Ywhab, Slc35h1, Zfp663, Slc2a10, Cse1l, Zfas1, Gm25878, ENSMUSG00000098430, Slc9a8, Rnf114, Ptpn1, Bmp7, ENSMUSG00000087382, Rab22a, Ppp4r1l-ps, Ctsz, Prelid3b, Hrh3, Gmeb2, Zfp512b, ENSMUSG00000088229, Fabp5, Zfand1, Rbis,
Cyp7b1, Gm29137, Tnfsf10, Tnik, Eif5a2, 1700112D23Rik, ENSMUSG00000097786, Exosc9, Mfsd8, Abhd18, Gm2011, ENSMUSG00000103843, Elf2, Spart, Tm4sf1, Rnf13, Siah2, 4930593A02Rik, Ccnl1, Gm37305, Gfm1, Ift80, Smc4, Nmd3, Rapgef2,
Ctso, Plrg1, Gm26771, Gm37855, Arhgef11, ENSMUSG00000093230, Nes, Mef2d, Ubqln4, Rit1, Muc1, Zbtb7b, Ltap1, Ubap2l, Gm53012, Dennd4b, Chtop, ENSMUSG00000085956, Prune1, Cers2, ENSMUSG00000093424, Arnt, Mcl1, Tars2, Bola1,
H2ac21, H2ac18, Gm20634, ENSMUSG00000105610, Gm43075, Wars2, Gm42679, Lrif1, Lamtor5, Gstm5, 4933431E20Rik, Gstm7, Atxn7l2, Tmem167b, Prmt6, ENSMUSG00000105509, Gm43607, F3, Gm43823, Gclm, Gar1, Rpl34, Gm42997, Gm42449, Cisd2,
Manba, Ddit4l, Lamtor3, Gm43689, Metap1, Odf2l, Zzz3, Rabggtb, ENSMUSG00000065463, Gm43400, Zranb2, ENSMUSG00000105834, ENSMUSG00000086233, ENSMUSG00000085558, Triqk, Rmdn1, Ndufaf4, Ube2j1, 4933421O10Rik, Srsf12, Slc35a1, C9orf72, ENSMUSG00000084828, Nfx1, Dnajb5,
Atosb, Rusc2, Tesk1, Tpm2, Tln1, Creb3, Zbtb5, Trmo, Nr4a3, Stx17, Gm12511, Tmem245, E130308A19Rik, Gm11209, Astn2, Ttc39b, Psip1, Rraga, Dennd4c, Rps6, ENSMUSG00000085710, Atg4c, Mier1, Prkaa2, Dhcr24,
Cyb5rl, Mrpl37, Ndc1, Magoh, Btf3l4, Txndc12, Ttc39a, Gm12818, Hpdl, Rps8, Gm26330, Snord55, Eri3, Elovl1, Ppcs, Zmynd12, Nfyc, Zfp69, Cap1, Rragc, Gm12905, Sf3a3, Yrdc, 1110065P20Rik, Stk40,
Ago3, Ago1, Zmym6, Trnau1ap, Eya3, Fam76a, Tmem222, Dhdds, Zfp593, Slc30a2, Paqr7, Aunip, Ldlrap1, Tmem50a, Pithd1, ENSMUSG00000059291, ENSMUSG00000101493, Hp1bp3, Mul1, Camk2n1, Nbl1, Gm16287, Casp9, Prdm2, ENSMUSG00000082248,
Clcn6, Mad2l2, Fbxo6, Pik3cd, Errfi1, 1700045H11Rik, Nol9, Tas1r1, Acot7, Lrrc47, Pex10, Rer1, Morn1, Prkcz, Ccnl2, Ints11, Cptp, Acap3, Pusl1, Fam133b, Gm43017, Sri, Rint1, Nup42, ENSMUSG00000086769,
Insig1, Lmbr1, ENSMUSG00000097561, Ube3c, Tmem214, Slc5a6, Atraid, Nrbp1, Gm9970, Ppp1cb, Ctbp1, Maea, Letm1, Fam193a, Htt, Hgfac, Htra3, Sorcs2, Mrfap1, Gm20052, Cpeb2, Gm43184, Gm43183, Gm42413, Zcchc4,
Pgcka1, Smim14, Gm43552, ENSMUSG00000107195, Ube2k, Rbm47, Rasl11b, Pdgfra, Gm7467, Aasdh, Ppat, Paics, Cenpc1, Gm43057, Ythdc1, Uso1, Nup54, Ccdc158, Sec31a, Gpat3, ENSMUSG00000087611, ENSMUSG00000097877, Cdc7, Glmn, Rpap2,
Ccdc18, Tmed5, Tmem175, Gak, Golga3, ENSMUSG00000086247, Galnt9, Ddx51, Noc4l, Pitpnb, ENSMUSG00000099219, Gm27680, 2900026A02Rik, Ficd, Sart3, Iscu, Kctd10, Ube3b, Fam222a, Coq5, Bicdl1, Suds3, Erp29, Atxn2, Fam216a,
Gpn3, Camkk2, Gm43684, Tmem120b, Gm38102, Bcl7a, ENSMUSG00000087336, Gm15747, Kntc1, Rsrc2, Sbno1, ENSMUSG00000099144, Ran, Psph, Sbds, Tyw1, Auts2, Wbscr25, Tbl2, Baz1b, Styxl1, Mdh2, Prkrip1, Serpine1, Trip6,
Gnb2, ENSMUSG00000090873, Zkscan1, Zscan21, Prkar1b, Sun1, Gm43704, Mrm2, Nudt1, Snx8, Aimp2, ENSMUSG00000079109, Trrap, Mtif3, Gm15409, ENSMUSG00000108207, Uspl1, Mm2pr, Wdr95, Vps50, Foxp2, Met, St7, ENSMUSG00000098567, ENSMUSG00000098874,
Wnt16, Fam3c, Ccdc136, ENSMUSG00000092956, ENSMUSG00000104796, Cald1, Cnot4, Gm26008, Zfp786, Zfp467, Zfp775, Cycs, 5430402O13Rik, Cbx3, Gm16499, Ggct, Gars1, Hpgds, Gng12, ENSMUSG00000053442, Igkv4-81, Igkv4-78, Igkv4-73, Igkv4-69, Igkv4-63,
Igkv4-62, Igkv4-57, Igkv4-51, Igkv6-32, Rpia, Rnf103, ENSMUSG00000108371, Tgoln1, Mob1a, Add2, Mxd1, Hmces, Gm26636, Chchd6, Txnrd3, Iqsec1, Lrig1, Suclg2, Tmf1, ENSMUSG00000098674, Arl8b, Gt(ROSA)26Sor, Mtmr14, Irak2, Gm43863,
Dcp1b, Gm43922, Necap1, Tpi1, Nop2, Ltbr, ENSMUSG00000056771, Smim10l1, Etv6, Mgst1, Plekha5, Aebp2, Ldhb, 5330439B14Rik, Cmas, Etfrf1, Dnai7, Sinhcaf, Leng1, Tsen34, Mboat7, Ppp6r1, Gm44878, Ube2s, Zfp787,
Gm45841, Zfp444, Zfp28, Zscan22, Kptn, Dhx34, Bbc3, Opa3, Fosb, Bloc1s3, Tomm40, Lncob1, Bcam, Gm26600, Irgq, Gm53033, Gsk3a, Sptbn4, Blvrb, Prx, Psmc4, Fbl, ENSMUSG00000109015, Eid2b, Hnrnpl,
Zfp568, Nfkbid, Kmt2b, Mir3569, Upk1a, Cebpa, ENSMUSG00000097509, Nudt19, Zfp975, Emc10, Gm45669, Fcgrt, Ppfia3, Dhdh, Dbp, Tmem143, Syngr4, Nomo1, Gm45487, Sergef, Prmt3, Cyfip1, Asb7, Lins1, Lrrc28,
ENSMUSG00000109021, Gm36633, 1700011C11Rik, Rgma, Chaserr, Gm44949, Pde8a, 3110040N11Rik, Gm45845, Gm45016, Fah, Gm44996, Tmem126a, Gm44907, Nars2, C230038L03Rik, Usp35, Ndufc2, Serpinh1, Pold3, Mrpl48, Relt, ENSMUSG00000110195, ENSMUSG00000073985, Rhog,
Fhip1b, Gm45885, Ipo7, Tead1, Btbd10, ENSMUSG00000101755, Copb1, Psma1, Plekha7, Vps35l, Lyrm1, Dcun1d3, Eef2k, Tnrc6a, Arhgap17, Gm30717, Katnip, Gtf3c1, Ino80e, Hirip3, Zfp553, Sephs2, Fbxl19, Stx4a, Gm21974,
Vkorc1, Kat8, Prss36, ENSMUSG00000109225, Acadsb, Chst15, Lrrc27, Stk32c, Gm45328, Pwwp2b, Gatd1, Slc25a22, Mrpl23, Nap1l4, Ppfia1, Smim38, Pnpla6, Timm44, Gm45073, Gm45592, Gas6, Cln8, Mcph1, 6820431F20Rik, Smim19,
Slc20a2, Ank1, Mir486, Mir3107, Tacc1, Ddhd2, Gm31784, Mak16, Nrg1, Ubxn8, Gm26978, Rbpms, Fgf20, Mir7666, Ufsp2, Cfap96, Rwdd4a, Trappc11, Hpgd, ENSMUSG00000110419, Clcn3, ENSMUSG00000045746, Sh2d4a, Uba52, Pde4c,
Haus8, Ocel1, Mrpl34, Slc27a1, Rasd2, Il15, Ndufb7, Pkn1, Prkaca, Brme1, Cc2d1a, Mir181c, Mir181d, Cacna1a, Brd7, Ces1d, Gnao1, Adgrg1, Cdh11, Dync1li2, ENSMUSG00000110630, B3gnt9, Zdhhc1, Slc12a4, Slc7a6os,
Prmt7, Smpd3, Cyb5b, Nfat5, Atxn1l, Vac14, Cog4, Sf3b3, Znrf1, Zfp1, ENSMUSG00000085688, Mlycd, Usp10, ENSMUSG00000092329, A330074K22Rik, Zcchc14, Slc7a5, ENSMUSG00000074052, Spg7, Afg3l1, Sipa1l2, Tarbp1, Gm32014, Sesn3, Fut4,
Bkgd, Slc36a4, Pin1, Raver1, ENSMUSG00000086016, ENSMUSG00000111497, Angptl8, Pigyl, Rp9, Jam3, Zbtb44, Aplp2, Prdm10, 4930517E14Rik, Srpra, Foxred1, Gm48277, Sc5d, Tbcel, ENSMUSG00000087456, C1qtnf5, Cbl, Rps25, Trappc4, Tagln,
Zpr1, Bud13, Gm5617, Rbm7, Zw10, ENSMUSG00000105991, Ttc12, Plet1os, Sdhd, Timm8b, Sik2, Rdx, Ube2q2, Fbxo22, Tspan3, Scamp5, Scamp2, Ulk3, Clk3, Bbs4, Pkm, ENSMUSG00000095956, ENSMUSG00000094201, Spg21, Oaz2,
Gm19299, Rora, Tcf12, 4930509E16Rik, Arpp19, Mapk6, 4933433G15Rik, Mlip, ENSMUSG00000065037, C920006O11Rik, Hmgn3, Gm29054, Ttk, Ibtk, ENSMUSG00000103715, Dop1a, Syncrip, Tfdp2, Pxylp1, Faim, Cep70, Gm38327, Nphp3, Gm33054, Uba5,
Acad11, Twf2, Gpr62, Ifrd2, Gm16343, Gmppb, Dag1, Ndufaf3, ENSMUSG00000103103, Wdr6, P4htm, Ip6k2, Cdc25a, Map4, Kif9, Klhl18, Pth1r, Lrrfip2, Ubp1, Oxsr1, Xylb, Csrnp1, Trak1, Nktr, Abhd5,
Tmem158, Maob, Cdk16, Steep1, Ube2a, Fhl1, Renbp, Fam3a, Dkc1, Prkx, Gk, Zfx, Eif2s3x, Eda, Taf1, Atp7a, Pdha1, Mid1, G530011O06Rik, ENSMUSG00000097797, Cops5, Cspp1, Ncoa2, Tram2, ENSMUSG00000102766,
Sdhaf4, ENSMUSG00000102495, Phf3, Ptpn18, Arid5a, Actr1b, Vwa3b, Unc50, Coa5, Cnot11, Il1r1, Slc9a2, ENSMUSG00000103106, Mrps9, ENSMUSG00000041878, AI597479, Uxs1, Poglut2, Bivm, Gm8326, Nabp1, Gls, Nab1, Nemp2, Hspd1,
Hspe1, Bzw1, Trak2, Stradb, Tmem237, ENSMUSG00000097573, Sumo1, Nbeal1, Fastkd2, Mdh1b, Klf7, Creb1, Fzd5, Rpe, Bard1, ENSMUSG00000094655, ENSMUSG00000093843, Xrcc5, Smarcal1, Cnot9, Usp37, Dnajb2, Des, Gm15178, Chpf,
Tmem198, Wdfy1, Mff, ENSMUSG00000097564, Dner, Mir5126, Cab39, Psmd1, Armc9, Dis3l2, Gm38010, Eif4e2, Gm5832, Arl4c, 1700067G17Rik, Sh3bp4, Cops8, Mlph, Scly, Hes6, Per2, Gm29100, Hdac4, Ndufa10, Or9s14,
Or9s13, Cops9, Capn10, Farp2, Macir, Relch, Pign, Zcchc2, Gm7160, Kdsr, Dsel, Rnu4atac, ENSMUSG00000107722, ENSMUSG00000101179, Epb41l5, Tmem37, Dbi, 3110009E18Rik, Rab29, Kiss1, Btg2, Lgr6, Arl8a, Nav1, Uchl5,
Ro60, Gm29170, Swt1, Trmt1l, Shcbp1l, Dhx9, Ier5, Fam20b, Cryzl2, 4930523C07Rik, ENSMUSG00000104111, Suco, Mettl18, Firrm, Nme7, Blzf1, Gm26685, Gm32569, Ildr2, Pogk, Mgst3, Hsd17b7, 3110045C21Rik, Uhmk1, 4930500M09Rik,
Dusp12, Gm26620, Cfap126, Klhdc9, Vangl2, Pex19, Adss2, Cox20, ENSMUSG00000086350, Sccpdh, Lin9, Gm38293, Lefty2, Ccdc121rt1, Fbxo28, Mia3, Taf1a, Dusp10, 1700056E22Rik, Lyplal1, Spata17, Gpatch2, Smyd2, Flvcr1, ENSMUSG00000097845,
D730003I15Rik, Lpgat1, A130010J15Rik, G0s2, 4930503O07Rik, A330023F24Rik, Gm16897, Rmnd1, Dcph1, Fbxo5, Cnksr3, Pcmt1, Ppil4, Tab2, Gm48324, Rab32, Hivep2, Cited2, Reps1, Gm4922, Arhgap18, Echdc1, ENSMUSG00000110830, Trmt11, Hint3,
Ncoa7, Zup1, Calhm6, Tspyl4, Traf3ip2, Slc16a10, Wasf1, Cdc40, Foxo3, Sec63, Gm29245, Pdss2, Bend3, D030045P18Rik, Ascc3, Asf1a, Mcm9, Serinc1, Dnajb12, Pald1, Eif4ebp2, Sar1a, ENSMUSG00000112581, Tysnd1, Ddx21,
Gm47257, Ddx50, Pbld1, Gm26576, Tfam, Bcr, Gm48158, Ddt, Pcnt, Lss, Col6a1, Pttg1ip, Cfap410, Pfkl, Rrp1, Palm, Gm48495, Wdr18, Sbno2, Pcsk4, Reep6, Adamtsl5, Oaz1, Sppl2b, Lsm7,
Gadd45b, Eef2, Zfr2, Dohh, Polr3b, ENSMUSG00000097309, Hsp90b1, ENSMUSG00000092686, Washc3, Gm48752, Arl1, Gm4925, Scyl2, 1500026H17Rik, Bltp3b, Slc25a3, Nedd1, Mir7688, Amdhd1, Ccdc38, Snrpf, 4933408J17Rik, Metap2, Nr2c1, 5730420D15Rik,
Ube2n, Eea1, Lum, ENSMUSG00000111923, Cep290, Tmtc3, Tbc1d15, Cct2, Yeats4, Gm48772, Mdm2, Saxo6, Msrb3, ENSMUSG00000086522, Rassf3, Gm47582, Slc16a7, Lrig3, Pip4k2c, Naca, Ptges3, Timeless, Ankrd52, ENSMUSG00000088393, Erbb3,
Bloc1s1, Patz1, Ap1b1, Kremen1, Xbp1, Dbnl, ENSMUSG00000086839, Purb, Snora9, Snhg15, Ccm2, Gm24000, Egfr, Fbxo48, Eldr, Rab1a, ENSMUSG00000085665, Usp34, Ahsa2, 1700030C12Rik, Gm47279, Pnpt1, Asb3, Erlec1, Snrnp25,
Pank3, Pwwp2a, Ublcp1, Rack1, Gm25296, Zfp62, Cnot6, Maml1, Canx, Hnrnpab, Sec24a, Jade2, Ube2b, Gm12204, Kif3a, A430108G06Rik, Slc22a4, Pdlim4, P4ha2, Lyrm7, Ccdc69, Larp1, Or2t43, Iba57, Guk1,
Arf1, Pld6, Cops3, Nt5m, Srebf1, Alkbh5, Tmem11, Usp22, Mapk7, Specc1, Ncor1, Pigl, Cenpv, ENSMUSG00000085170, Cfap52, Mir6406, Mpdu1, Mir1934, Polr2a, Pld2, ENSMUSG00000072768, Rabep1, Dhx33, Med31, 4930563E22Rik,
Serpinf1, Mir22hg, Rflnb, Ssh2, Abhd15, Phf12, Dhrs13, Dhrs13os, Fam222b, Traf4, Nek8, Proca1, Bltp2, Spag5, Slc46a1, Tmem97, Ccnq, Mir193a, Crlf3, Zfp207, Taf15, Heatr6, Dusp14, Mrm1, Chct1,
Ppm1d, Bcas3, Tbx4, Ints2, Rnft1, Cltc, Ypel2, Gdpd1, Gm11479, Trim37, Gm11491, ENSMUSG00000018378, Scpep1, ENSMUSG00000085798, Gm11494, Cox11, Stxbp4, Nme2, Luc7l3, Acsf2, Lrrc59, Spop, Pnpo, Osbpl7, Gm11574,
Mrpl45, Psmb3, Lasp1, B230217C12Rik, Grb7, Ormdl3, Med24, Nr1d1, Gm12359, Casc3, Wipf2, Eif1, Jup, Klhl10, Nt5c3b, Klhl11, Odad4, Dnajc7, Hspb9, Ghdc, Becn1, Aarsd1, ENSMUSG00000064702, ENSMUSG00000065251, ENSMUSG00000065944,
Tmem101, Tmub2, Gpatch8, Nmt1, Cdc27, Mettl2, Tlk2, ENSMUSG00000099681, Taco1, ENSMUSG00000085255, Ddx42, Ccdc47, Ftsj3, Psmc5, Smarcd2, Ern1, Cep95, Smurf2, ENSMUSG00000099125, Nol11, Axin2, E030025P04Rik, Abca5, Ttyh2, Nat9,
Slc38a12, Slc25a19, Grb2, Llgl2, Acox1, Ten1, Ubald2, Srsf2, Mfsd11, Usp36, Cant1, Gaa, Eif4a3, Mir1932, Baiap2, Gm11767, Tepsin, Ndufaf8, ENSMUSG00000043993, Alyref, Anapc11, Pcyt2, Notum, Gps1, Rfng,
Ogfod3, Hexd, Rab10, Asxl2, 1110002L01Rik, Dtnb, Dnajc27, Adcy3, Sf3b6, Ldah, Gm48898, Hs1bp3, Laptm4a, Ttc32, Cyria, Nbas, Odc1, ENSMUSG00000113093, Gm49326, Trappc12, Sh3yl1, Acp1, Cbll1, Dus4l, Cog5,
Bzw2, Ankmy2, Pnpla8, Gm47096, Nova1, Strn3, Hectd1, Sptssa, Psma6, Nfkbia, Mis18bp1, Lrr1, ENSMUSG00000099250, ENSMUSG00000105145, ENSMUSG00000105398, Cdkl1, ENSMUSG00000020992, Trim9, ENSMUSG00000112945, Tmx1, Actr10, Arid4a, Jkamp, Gm39473, Ppp2r5e,
Syne2, Hspa2, 4930426I24Rik, Max, Gphn, Gm48226, Vti1b, Gm47766, Exd2, Gm47852, Srsf5, ENSMUSG00000112880, Cox16, Sipa1l1, Acot4, ENSMUSG00000113475, Pnma1, Mideas, Zfp410, Gm47484, Bbof1, Isca2, Npc2, Eif2b2, Jdp2,
Gm47863, Flvcr2, Sptlc2, Gm47804, Sel1l, Gm47139, Efcab11, Ppp4r3a, D130020L05Rik, Trip11, ENSMUSG00000093579, Lyset, Moap1, Ubr7, Gon7, Gm28051, Btbd7, Ppp4r4, Gskip, ENSMUSG00000097847, Mir342, Gm34667, Gm47187, Gm47188, 3110009F21Rik,
Ppp2r5c, Hsp90aa1, Eif5, Trmt61a, Adss1, Cep170b, Cdca4, Tedc1, Zfp386, Gm48530, Gm47905, Klf6, Wdr37, Gm48374, Idi1, Gm48574, Gtpbp4, Gli3, Stard3nl, Gm42683, Trim27, Zscan12, Zfp184, Gm11280, ENSMUSG00000113440,
H4c8, Gm11335, Acot13, Tdp2, Mrs2, Gm48073, Slc22a23, Nrn1, Slc35b3, ENSMUSG00000096932, Gm47061, Hivep1, Tbc1d7, Gfod1, Nol7, Ranbp9, Mcur1, Cd83, Kif13a, Id4, Fam120a, Ninj1, Card19, Secisbp2, Auh,
Zfp346, B230219D22Rik, Txndc15, Pcbd2, Macroh2a1, 1700066J03Rik, Gm28557, Zfp874b, Med10, Ndufs6, Mrpl36, Clptm1l, Sdha, Ccdc127, ENSMUSG00000112964, 9330111N05Rik, Gm4211, Lysmd3, Ssbp2, Fam151b, Tbca, Zbed3, Cert1, Gm48133, Hmgcr,
Gcnt4, Hexb, Tnpo1, Gtf2h2, Kdg4, Pik3r1, Srek1, Ppwd1, Cenpk, Pde4d, Gm15287, Ccno, 4921509O07Rik, Ndufs4, Gm10734, Hmgcs1, Zbtb35, Gm3248, Flnb, Pxk, Acox2, Gm48267, Atxn7, Ngly1, Oxsm,
Top2b, Gm48163, Ube2e2, Saysd1, Chchd1, ENSMUSG00000097577, Ap3m1, Gm32307, Ppif, Dennd6a, Pde12, ENSMUSG00000096052, Mir7672, Actr8, Prkcd, Sfmbt1, Glt8d1, Spcs1, Uqcc5, Capn7, Sh3bp5, Eaf1, Mettl6, Gm15512, Glud1,
Shld2, Wapl, ENSMUSG00000115007, Ccser2, Prxl2a, Ero1a, Cnih1, Gmfb, Cgrrf1, ENSMUSG00000061510, Ktn1, Ap5m1, Exoc5, Tep1, Gm26782, Gm49342, Pnp, Mettl17, Slc39a2, Ndrg2, Chd8, Tox4, Rab2b, ENSMUSG00000040840, Acin1,
Pabpn1, Zfhx2, Pck2, Zmym5, Lats2, Gm49361, Ska3, Mrpl57, Mtmr6, Mipep, Mipepos, Chrna2, Dmtn, Xpo7, Gm4606, Sucla2, Zc3h13, Gtf2f2, Bora, Mzt1, Pibf1, Dis3, ENSMUSG00000115821, Commd6, Acod1,
Fbxl3, Spry2, Mir17hg, Tgds, Abcc4, 4930424E08Rik, Gm33299, Rimoc1, Gm2093, Rictor, Lifr, Sub1, Gm49267, Fbxl7, Sema5a, Snhg18, ENSMUSG00000088062, Ubr5, Gm49312, Lrp12, Gm33251, Eny2, Nudcd1, Utp23, Tmem65,
Rnf139, Gm49356, ENSMUSG00000098308, ENSMUSG00000091412, Dennd3, ENSMUSG00000099958, Rhpn1, Zc3h3, Tigd5, Scrib, Plec, Smpd5, Hgh1, Scrt1, Ppp1r16a, Slc33a2, Myh9, Foxred2, Mpst, Kctd17, Gga1, Sh3bp1, Gm49510, Kcnj4, Cby1,
Fam227a, Gtpbp1, ENSMUSG00000116125, ENSMUSG00000088219, Atf4, Sack1f, Mchr1, Zc3h7b, Snu13, Ccdc134, Srebf2, Cyp2d22, Poldip3, Rnu12, Arfgap3, Samm50, Rtl6, Siral2, Atxn10, Gm49539, Lncppara, Mirlet7c-2, Cdpf1, Pkdrej, Ttc38,
Trmu, Gm49548, Pim3, Hdac10, Ppp6r2, Ncaph2, Lmf2, Tymp, C230037L18Rik, Pus7l, Irak4, Slc38a1, Tmem106c, Adcy6, Prpf40b, Tmbim6, Gm16537, Cox14, Lima1, Gm5475, Slc11a2, Csrnp2, Tfcp2, Pou6f1, Gm27209,
Smagp, Spryd3, Slc61a1, Pcbp2, Atp5mc2, Mir688, Hoxc10, Zfp597, Naa60, Pam16, Hmox2, Anks3, Dnaaf8, Carhsp1, Hapstr1, Atf7ip2, Nubp1, Clec16a, Socs1, Txndc11, ENSMUSG00000076258, Snx29, A930007A09Rik, Ntan1, ENSMUSG00000099314,
Mpv17l, Pdxdc1, Marf1, Myh11, Abcc1, Ube2v2, Mzt2, Cebpd, Pkp2, Hic2, Gm49573, Slc7a4, Zdhhc8, Dgcr8, Gnb1l, Rtl10, Septin5, Klhl24, Yeats2, Dvl3, Gm16618, Polr2h, Map3k13, Senp2, Tra2b,
Lpp, Acap2, Wdr53, Fbxo45, Rnf168, Dynlt2b, Tfrc, Lmln, Snx4, Zfp148, Slc12a8, Sec22a, ENSMUSG00000086324, Eaf2, Golgb1, Gm49599, Polq, Hgd, Fstl1, Igsf11, Ccdc191, Qtrt2, Gtpbp8, Abhd10, Ift57,
ENSMUSG00000022639, Pcnp, Senp7, Tomm70a, Nit2, ENSMUSG00000097876, Tbc1d23, 4930547E14Rik, Chmp2b, Mir99ahg, D16Ertd472e, Mrpl39, Gabpa, Sod1, Paxbp1, 4931406G06Rik, Ifnar2, Ifnar1, Ifngr2, Son, Gart, Donson, Gm10785, Cbr3, Morc3,
ENSMUSG00000116927, Hlcs, Ripply3, Pigp, Ttc3, Brwd1, ENSMUSG00000117289, Hmgn1, Zbtb21, Scaf8, Gm21926, Tfb1m, 1700102H20Rik, 4930548J01Rik, Zdhhc14, ENSMUSG00000023809, Tagap, Acat2, Wtap, Ppp2r1a, Gm49761, Zfp160, 9330136K24Rik, Zfp40, Srrm2,
Elob, ENSMUSG00000117488, Amdhd2, Mlst8, Nherf2, Zfp598, Msrb1, Nme3, Telo2, Clcn7, Uqcc4, Tsr3, Gnptg, Prss28, Ciao3, Rab11fip3, Atp6v0e, Crebrf, Ggnbp1, Nudt3, Gm49741, Rps10, Bltp3a, Taf11, Gm49801,
Anks1, Zfp523, ENSMUSG00000117171, Fkbp5, Cdkn1a, ENSMUSG00000117050, Mtch1, Gm36199, Ccdc167, ENSMUSG00000117434, Pknox1, ENSMUSG00000093323, Cbs, 2310015A16Rik, Brd4, Gm26549, Hnrnpm, Cd320, Daxx, BC051226, B3galt4, ENSMUSG00000092512, AA388235, Ring1, Mir219a-1,
Gm26940, Mir219c, H2-DMa, Nelfe, Skic2, Zbtb12, Hspa1b, Abhd16a, Atp6v1g2, Nfkbil1, H2-Q7, Mdc1, 2310061I04Rik, Gm16279, ENSMUSG00000073405, BC023719, Polr1has, Polr1h, Cd2ap, Hsp90ab1, F630040K05Rik, Polh, Xpo5, Dlk2, Zfp318,
Dnph1, Srf, Mrpl2, Pex39, Mrps10, Ccnd3, Mocs1, Gm20540, Kif6, Plcl2, Sgo1, Zfp119b, Mpnd, Hdgfl2, Sema6b, Alkbh7, Vapa, ENSMUSG00000117335, Washc1, Rab12, Zbtb14, Myl12b, Myl12a, Gm49909, Emilin2,
Wdr43, ENSMUSG00000117637, Slc30a6, Fez2, Heatr5b, Gpatch11, Hnrnpll, Srsf7, Ttc39d, Dhx57, Morn2, Arhgef33, Gm10190, Sos1, Eml4, Lrpprc, Prkce, Rhoq, 0610012D04Rik, Calm2, Msh2, Ston1, Gm50096, Zeb1, ENSMUSG00000063087,
Kif5b, ENSMUSG00000117519, Epc1, Wac, ENSMUSG00000117505, Rock1, Gprasp3, Riok3, Rmc1, Zfp24, Galnt1, Fhod3, ENSMUSG00000054745, Tpgs2, AW554918, Sap130, ENSMUSG00000097413, Apc, Reep5, Fam13b, Reep2, ENSMUSG00000091842, Nrg2, Cd14, Zmat2,
Ndfip1, Fgf1, Gm18371, Prelid2, Rbm27, Gm4013, Commd10, ENSMUSG00000117588, Dtwd2, Gm16283, Srfbp1, Gm41724, Marchf3, Prrc1, Slc27a6, Ndst1, Csnk1a1, Pcyox1l, Adrb2, Gm9949, Piezo2, Txnl1, Atp8b1, Malt1, Sec11c,
B430212C06Rik, Cidea, Ptpn2, Ldlrad4, Rnmt, Mims1, Tcf4, Smad4, Acaa2, ENSMUSG00000088689, Gm23119, Lipg, Ctif, Ark2n, ENSMUSG00000056682, Pstpip2, Naa12, Txnl4a, Nfatc1, Zfp407, Tesmin, Tcirg1, Ndufv1, Tbc1d10c, Ppp1ca,
Gm50251, Gm50230, Pold4, Ccs, Ccdc87, Ctsf, Brms1, Sf3b2, Gm50203, Eif1ad, Banf1, Drap1, AI837181, ENSMUSG00000117966, Cfl1, Kat5, Map3k11, Pcnx3, Ehbp1l1, Gm16538, Tigd3, Pola2, Syvn1, Mrpl49, Fau,
Sac3d1, Snx15, Ppp2r5b, Sf1, ENSMUSG00000079467, Gpr137, Bad, Macrod1, Otub1, Ganab, ENSMUSG00000114220, Dagla, Lrrc10b, Vps37c, Tmem109, Gm50181, ENSMUSG00000053279, C730002L08Rik, Gda, Tjp2, Fxn, Zng1, Smarca2, Jak2, Ranbp6,
A1cf, Sgms1os1, Atad1, Lipa, Ifit3b, Fgfbp3, A330032B11Rik, Kif11, Plce1, Blnk, Tm9sf3, Pgam1, Zdhhc16, Exosc1, Mms19, Ubtd1, R3hcc1l, Cutc, Cox15, Erlin1, Bloc1s2, Lzts2, Pprc1, Nfkb2, Wbp1l,
Neurl1a, Sfr1, Tcf7l2, Gm17197, Vwa2, Pdzd8, ENSMUSG00000043623, Fam204a, Cacul1, Grk5, Fam171a1, Nmt2, Prpf18, Nudt5, Cdc123, Gm37851, Gm13293, ENSMUSG00000102329, Ankrd16, Mindy3, Pter, 4930447M23Rik, Yme1l1, Mastl, Zmynd19,
Mrpl41, Tor4a, Tubb4b, Lrrc26, C8g, Fbxw5, Tmem141, Bmyc, Qsox2, Notch1, Sardh, Vav2, Brd3os, Wdr5, Ddx31, Gtf3c4, Rapgef1, Urm1, Cercam, Dolpp1, Abl1, ENSMUSG00000050592, St6galnac4, Fpgs, Ttc16,
Stom, Mrrf, Rbm18, Zbtb6, Rabgap1, Zbtb26, Nr6a1, Ppp6c, Kif5c, Arl6ip6, Prpf40a, Ccdc148, Baz2b, ENSMUSG00000086603, Marchf7, Tank, Phospho2, Cfap210, Ssb, Sp5, Erich2, Erich2os, Metap1d, Map3k20, Cdca7,
Gpr155, ENSMUSG00000087176, ENSMUSG00000085015, Gm14426, Mtx2, Agps, Rbm45, Dnajc10, Gm13686, Clp1, Timm10, Ptprj, Nr1h3, Acp2, ENSMUSG00000086206, Pex16, ENSMUSG00000085976, Tspan18, Alkbh3, Ttc17, 2810002D19Rik, Ldlrad3, Gm13874, Hipk3, Qser1,
ENSMUSG00000098946, Them7, Rcn1, Elp4, Immp1l, Slc12a6, ENSMUSG00000096764, Fmn1, Dph6, Gm13972, Spred1, Fam98b, Gpr176, Eif2ak4, Bahd1, Knl1, Ino80, Mga, Ccndbp1, Tubgcp4, Zscan29, Gm14978, Spg11, ENSMUSG00000081219, Fbn1,
Eid1, Gabpb1, ENSMUSG00000098024, Sppl2a, Ap4e1, Blvra, Ncaph, Stard7, ENSMUSG00000103957, Zfp661, Gm14009, Tmem87b, Zc3h8, Ebf4, Rnf24, Smox, Rassf2, Mkks, Slx4ip, Gm56450, Ism1, ENSMUSG00000085071, Snx5, Mgme1, Kat14,
Pet117, Polr3f, Dzank1, Sec23b, Kiz, Apmap, Nanp, Nsfl1c, Fkbp1a, ENSMUSG00000087433, Csnk2a1, Rbck1, Tm9sf4, Pofut1, Mapre1, E2f1, Zfp341, ENSMUSG00000097602, Trpc4ap, Edem2, Nfs1, Romo1, Rbm39, Phf20, Mtcl2,
Rpn2, Mroh8, Blcap, Tti1, Lbp, Plcg1, Zhx3, Ift52, Stk4, Sdc4, Sys1, Dnttip1, Wfdc3, Snx21, Acot8, Zswim3, Ctsa, Neurl2, Gm11460, Zmynd8, Kcnb1, 1110018N20Rik, ENSMUSG00000087684, Pard6b, Nfatc2,
Zfp64, Rtf2, LOC118568483, Gnas, Ppp1r3d, Fam217b, Lsm14b, Psma7, Ss18l1, Osbpl2, Dido1, Slc17a9, Ythdf1, Zgpat, Arfrp1, Prpf6, Tcea2, Pex2, Zc2hc1a, Mrps28, Snx16, A930001A20Rik, ENSMUSG00000082766, Gyg1, Gm37136,
Fndc3b, Rpl22l1, ENSMUSG00000103827, Sec62, Prkci, Pex5l, Ttc14, Fxr1, Gm43077, Dnajc19, Atp11b, Zfp267, Anxa5, 1810062G17Rik, Mir7009, Bbs7, Trpc3, Bltp1, Afg2a, Nudt6, Spry1, Gm42922, Gm5148, ENSMUSG00000105516, Larp1b,
D3Ertd751e, Sclt1, Noct, Gm20402, Cog6, Lhfpl6, Gm42901, Wwtr1, Mbnl1, Mme, Miso1, Slc33a1, ENSMUSG00000103513, Mfsd1, Arl14, Ppm1l, 6430573P05Rik, Etfdh, 4930579G24Rik, Gask1b, ENSMUSG00000102191, Fhdc1, ENSMUSG00000074513, Gatb, ENSMUSG00000085527,
Sh3d19, Mettl25b, Isg20l2, 1700113A16Rik, Pmf1, Mex3a, Lamtor2, Arhgef2, ENSMUSG00000093390, Khdc4, Gm43714, Scamp3, Krtcap2, Trim46, Efna1, Cks1b, Shc1, Pygo2, Ube2q1, 4632404H12Rik, Gm55835, Il6ra, Gm42809, Slc39a1, S100a13,
S100a1, S100a10, Mrpl9, Oaz3, Selenbp1, Zfp687, Lysmd1, Scnm1, Ensa, Rprd2, Otud7b, H2ac20, ENSMUSG00000106431, H2bc21, H2ac19, ENSMUSG00000106587, Gm42743, Gm20628, H2bc18, Txnip, Rnf115, Polr3c, Tent5c, ENSMUSG00000053957, Ptgfrn,
Gm43135, Dclre1b, Ap4b1, Gm43064, Magi3, Gm29560, Mov10, Csf1, Ampd2, Sars1, Clcc1, Aknad1, Eeig2, Vav3, Extl2, Slc30a7, Slc72a1, Ptbp2, Alg14, A530020G20Rik, Abcd3, ENSMUSG00000057359, ENSMUSG00000105057, Mir760, Arln,
4933405D12Rik, Usp53, Sec24d, Snora24, ENSMUSG00000104960, Gm43010, Elovl6, Gm35986, Pla2g12a, Hadh, Cyp2u1, ENSMUSG00000097761, Ppa2, Gm43254, Mttp, Trmt10a, Eif4e, Tspan5, Rap1gds1, Pkn2, 9530052C20Rik, Gm43646, Lmo4, ENSMUSG00000074196, Ccn1,
ENSMUSG00000097183, Ddah1, Syde2, Ssx2ip, Gng5, Prkacb, Ptgfr, Dnajb4, Miga1, 1810013D15Rik, Cth, Srsf11, Rab2a, Gm11827, Gm11833, Pdp1, 1700123M08Rik, Tmem67, Decr1, Wwp1, Ccnc, Pnisr, Fbxl4, Ufl1, Manea,
Bach2, Casp8ap2, Mdn1, Rragd, Akirin2, Zfp292, Smu1, Nol6, Ubap2, Fam219a, Dnai1, Galt, Spag8, Reck, Ccin, Gne, Rnf38, Dcaf10, Slc25a51, Xpa, Col15a1, ENSMUSG00000087500, Zfp189, Mrpl50, Rnf20,
Ctnnal1, Ecpas, Dnajc25, ENSMUSG00000092345, Gm12529, Ptbp3, ENSMUSG00000046145, Snx30, ENSMUSG00000081755, Slc31a2, Alad, Rgs3, Trim32, C630043F03Rik, Zdhhc21, ENSMUSG00000087378, Cntln, Plin2, Focad, Klhl9, Gm26566, Gm13286, ENSMUSG00000086074, ENSMUSG00000073809, Tm2d1,
ENSMUSG00000088548, E130102H24Rik, Leprot, Dnai4, Oma1, Fam151a, Czib, Zfyve9, Nrdc, Osbpl9, Eps15, Rnf11, Cdkn2c, Skint11, Mob3c, Mknk1, Nsun4, Ccdc163, Mmachc, Eif2b3, Dmap1, Cdc20, Zfp691, Svbp, P3h1,
AU022252, Ppih, Rimkla, Hivep3, Foxo6, Akirin1, Mycbp, Inpp5b, Cdca8, Airim, Mnmip1, Thrap3, AU040320, Ncdn, Sfpq, Zmym1, Smim12, Trim62, ENSMUSG00000082468, Bsdc1, Marcksl1, Txlna, Col16a1, ENSMUSG00000085517, ENSMUSG00000077323,
Gm28872, Arid1a, Pdik1l, Trim63, Man1c1, Rsrp1, Rcan3, Nipal3, Srsf10, Eloa, Asap3, ENSMUSG00000066178, Kdm1a, Ephb2, Hspg2, Usp48, Rap1gap, Eif4g3, Akr7a5, Slc66a1, Ubr4, Iffo2, ENSMUSG00000086159, Pdpn, Dhrs3,
Vps13d, Tnfrsf1b, Plod1, Agtrap, Ubiad1, Cenps, Kif1b, Lzic, Nmnat1, Spsb1, Gm13067, Eno1, Gm23405, Vamp3, Icmt, A430005L14Rik, Faap20, Nadk, Mib2, Gatad1, Cldn12, Gm42675, Hgf, Phtf2, Tmem60,
Rsbn1l, Fgl2, Napepld, Orc5, 6030443J06Rik, Klhl7, Kcnh2, Abcb8, Slc4a2, Tmub1, ENSMUSG00000105858, Abcf2, Smarcd3, 1700096K18Rik, Actr3b, Hadha, Hadhb, ENSMUSG00000106229, Agbl5, Cgref1, ENSMUSG00000101678, Gtf3c2, Ppm1g, Ift172, Yes1,
Gm43852, Pisd, ENSMUSG00000081618, Tmem129, Tacc3, Nelfa, Poln, Haus3, Rnf4, Add1, Mir7036b, Gm42867, Nop14, Grk4, Acox3, Man2b2, Wfs1, Slc2a9, Wdr1, Qdpr, Med28, Lcorl, ENSMUSG00000029089, Dhx15, 9230114K14Rik,
Anapc4, 5033403H07Rik, Smim20, ENSMUSG00000083100, Gm3716, ENSMUSG00000106205, Wdr19, ENSMUSG00000106768, ENSMUSG00000107125, Limch1, ENSMUSG00000052154, Ociad1, Usp46, Snora26, Dancr, Gm43416, Gm42802, Clock, Hopx, Uba6, Cxcl1, Mthfd2l, Parm1, Scarb2, Mrpl1,
Antxr2, Vamp9, Abraxas1, Gm43514, Gm15844, Btbd8, Pigg, Gm43081, Dgkq, Ankle2, ENSMUSG00000104970, P2rx2, Gm42596, Ep400, Gm15559, Ttc28, Srrd, Hps4, ENSMUSG00000105735, 1700069L16Rik, Tmem119, Coro1c, ENSMUSG00000086302, Oasl2, Unc119b,
Rnf10, Triap1, Gatc, Taok3, Vsig10, ENSMUSG00000072688, Wsb2, Ksr2, Tesc, Fbxw8, Spring1, Rnft2, Plbd2, Trafd1, Gm42020, Acad10, Brap, Pheta1, ENSMUSG00000104719, Hvcn1, Pptc7, Vps29, Rad9b, Gm43360, Atp2a2,
Vps33a, Denr, Hip1r, Pitpnm2os2, Ddx55, Gtf2h3, Eif2b1, Slc15a4, Gm43474, Stx2, Zfp11, Nipsnap2, Cct6a, Nupr2, Vkorc1l1, Kctd7, Castor2, Gtf2i, Rfc2, Por, Lrwd1, Alkbh4, Sh2b2, Cux1, Plod3,
Znhit1, ENSMUSG00000106237, Mospd3, ENSMUSG00000105408, Nyap1, Trappc14, 6330418K02Rik, Gal3st4, Dnaaf5, Zfand2a, Ints1, Sdk1, Fscn1, Rnf216, Ints15, Gm42501, Fam220a, Smim10l3, ENSMUSG00000097287, Eif2ak1, Tecpr1, Gm43267, Baiap2l1, Dmrt1i, Cyp3a59,
Gm43625, Rnf6, Usp12, ENSMUSG00000104845, Gtf3a, Lnx2, Polr1d, Urad, Pomp, Gm42791, 5930430L01Rik, Sgce, Sem1, Mios, Coxfa4, Phf14, Tmem168, Capza2, ENSMUSG00000098525, Cttnbp2, Ndufa5, Asb15, Zfp800, Mir129-1, Gm37728,
Akr1b8, Akr1b7, Cyren, Creb3l2, Kdm7a, Gm49041, Ndufb2, Gm16272, Gm44470, Pdia4, Zfp783, Zfp746, Krabd3, Gm16630, Zfp862-ps, AI854703, Gm44402, Hnrnpa2b1, Hibadh, Tax1bp1, Gm43966, Plekha8, Nt5c3, Vmn1r4, Abcg2,
Prdm5, ENSMUSG00000085689, Igkv4-79, Igkv4-68, Igkv4-55, Chmp3, ENSMUSG00000107406, St3gal5, Aup1, Htra2, Mrpl53, ENSMUSG00000087578, Mogs, Paip2b, Rab11fip5, Dusp11, 4930553P18Rik, Tgfa, Tia1, Gmcl1, Gm44036, Aak1, 2610306M01Rik, Gfpt1, Gm5577,
Rab7, Gata2, Gm43891, Cfap100, ENSMUSG00000089781, Slc41a3, Hdac11, ENSMUSG00000097693, 1810044D09Rik, Gm45217, Ccdc174, Gm44712, Mrps25, Rbsn, AY512915, Sumf1, Itpr1, Cav3, Setd5, Gm43963, Hrh1, Mbd4, Ift122, Zfp248, Rad52,
ENSMUSG00000097831, Wnk1, Kdm5a, Bcl2l13, M6pr, Gm16556, Cdca3, Usp5, Cops7a, Mrpl51, Ncapd2, ENSMUSG00000030337, Tigar, Gm26160, Strap, Lmntd1, Itpr2, Dennd5b, Bicd1, Myadm, Tfpt, Prpf31, Leng8, D030047H15Rik, Leng9,
Brsk1, Zfp524, Fiz1, Gm44973, Zfp784, Rps5, Zfp446, Ube2m, Nop53, ENSMUSG00000093249, Inafm1, Arhgap35, Ap2s1, Dact3, 9330104G04Rik, Sympk, Foxa3, Dmwd, Six5, Ercc2, Trappc6a, Nectin2, Zfp428, Arhgef1, Rabac1,
Zfp526, Bckdha, Exosc5, Numbl, ENSMUSG00000084974, Sertad3, ENSMUSG00000087371, Map3k10, Eid2, Supt5, Psmd8, E130208F15Rik, ENSMUSG00000097750, Scn1b, Gramd1a, Kctd15, Gm45091, Gm38340, Ccne1, Zfp619, Klk1b11, Gm45135, Shank1, Ptov1, Ap2a1,
Cpt1c, Prmt1, Scaf1, Rps11, Trpm4, Snrnp70, Plekha4, Ppp1r15a, Cyth2, Gm45444, Kdelr1, Tsg101, Gm2788, Fancf, Tubgcp5, Nipa1, Herc2, Gm34121, Ube3a, Gm27252, Mphosph10, Mcee, Nsmce3, Pcsk6, Gm20684,
Snrpa1, Selenos, Gm45081, ENSMUSG00000108828, Arrdc4, A730056A06Rik, ENSMUSG00000089391, Det1, ENSMUSG00000108791, Aen, Polg, ENSMUSG00000108599, Gm37608, Ap3s2, ENSMUSG00000097699, Ttll13, Rccd1, Gm15544, Blm, Zscan2, Sec11a, Whamm, Btbd1, ENSMUSG00000108861, Gm39043,
Abhd17c, ENSMUSG00000097016, Fzd4, Ankrd42, Gm37008, Kctd21, Acer3, Tsku, Emsy, Dgat2, ENSMUSG00000097974, Ppme1, C2cd3, Atg16l2, Gm20476, ENSMUSG00000110239, Clpb, Dchs1, Mrpl17, Ampd3, ENSMUSG00000085945, Rras2, Rps13, Gm44777, Gm45153,
Rps15a, Arl6ip1, Gde1, ENSMUSG00000108979, Knop1, Iqck, Gprc5b, Polr3e, Rbbp6, ENSMUSG00000108452, Il4ra, Sbk1, Atxn2l, Gdpd3, Ypel3, ENSMUSG00000055323, Taok2, Kctd13, Maz, Gm44729, Zfp747, Zfp688, Srcap, 1700008J07Rik, Setd1a
